cutaneous mastocytosis
Rattus norvegicus, Rat Genome Database disease ontology annotations

Skin lesions due to abnormal infiltration of MAST CELLS. Cutaneous mastocytosis is confined to the skin without the involvement of other tissues or organs, and is mostly found in children. The three major variants are: URTICARIA PIGMENTOSA; diffuse cutaneous mastocytosis; and SOLITARY MASTOCYTOMA OF SKIN.

Identifier: DOID:3663
Synonyms: bullous mastocytoses; bullous mastocytosis; CM; Cutaneous Mastocytoses; skin mastocytoses; skin mastocytosis
Parent terms: is a mastocytosis
Child terms with annotated genes: urticaria pigmentosa (1); diffuse cutaneous mastocytosis (1)
Evidence codes: ISO sequence orthology

Genes annotated directly (2):
- Kit (KIT proto-oncogene receptor tyrosine kinase): ISO from ClinVar PMID:10554798
- Kitlg (KIT ligand): ISO from CTD PMID:20559008
